Compound: PT-103
Species: Homo sapiens
Database: DGIdb

Targets (4):
- EHMT2 (euchromatic histone lysine methyltransferase 2): DTC
- SMN2 (survival of motor neuron 2, centromeric): DTC
- ALDH1A1 (aldehyde dehydrogenase 1 family member A1): DTC
- SMN1 (survival of motor neuron 1, telomeric): DTC
